Phenotype: polycythemia
Species: Mus musculus
Database: Mouse Genome Informatics, Mammalian Phenotype annotations of single-gene genotypes
Description: an excess of circulating red blood cells
Identifier: MP:0002872
Synonyms: increased circulating red blood cell number; polycythaemia
Parent terms: is a increased erythrocyte cell number

Genes whose perturbation gives this phenotype (12):
- Ank1 (ankyrin 1, erythroid): Ank1<MRI23420>/Ank1<+> PMID:22723917
- Bpgm (2,3-bisphosphoglycerate mutase): Bpgm<m1Pgrs>/Bpgm<m1Pgrs> PMID:32966787
- Dcc (DCC netrin 1 receptor): Dcc<Tg(H2-Kb-Jak2*V617F)1Shmd>/Dcc<+> PMID:18033315
- Egln1 (egl-9 family hypoxia-inducible factor 1): Egln1<tm1.1Fsl>/Egln1<+> PMID:24121508; Egln1<tm2.2Fsl>/Egln1<+> PMID:24121508
- Epor (erythropoietin receptor): Epor<tm1.4Jtp>/Epor<tm1.4Jtp> PMID:11158582; Epor<tm1.4Jtp>/Epor<+> PMID:11158582
- gro20: gro20/gro20 PMID:12955145
- Hbb (hemoglobin beta chain complex): Hbb<d4>/Hbb<d4> PMID:3839762; Hbb<d4>/Hbb<+> PMID:3839762
- Jak2 (Janus kinase 2): Jak2<tm2.2Jlvl>/Jak2<+> PMID:23863895
- Kit (Kit proto-oncogene receptor tyrosine kinase): Kit<W-34J>/Kit<+> PMID:7274658; Kit<W-35J>/Kit<+> PMID:7274658; Kit<W-37J>/Kit<+> PMID:7274658; 4 more
- Pla2g4a (phospholipase A2, group IVA (cytosolic, calcium-dependent)): Pla2g4a<tm1Jvb>/Pla2g4a<tm1Jvb> PMID:12045263
- Slc40a1 (solute carrier family 40 (iron-regulated transporter), member 1): Slc40a1<Pcm>/Slc40a1<+>; Slc40a1<Pcm>/Slc40a1<+> PMID:15084469
- Vhl (von Hippel-Lindau tumor suppressor): Vhl<tm1Mcs>/Vhl<tm1Mcs> PMID:17992257
